GO term: U4 snRNA 3'-end processing
Species: Aspergillus nidulans FGSC A4
Database: Gene Ontology annotations
Description: Any process involved in forming the mature 3' end of a U4 snRNA molecule.
Identifier: GO:0034475
Synonyms: U4 snRNA 3' end processing
Parent terms: is a snRNA 3'-end processing
Aspect: biological process
Evidence codes: IBA biological aspect of ancestor; IEA electronic annotation

Genes annotated directly (4):
- ANIA_03812 (exosome non-catalytic core subunit SKI6): involved in, IBA; IEA
- ANIA_06111 (exosome non-catalytic core subunit RRP45): involved in, IBA; IEA
- ANIA_10348 (oligoribonuclease): involved in, IEA
- ANIA_10406 (exosome non-catalytic core subunit RRP4): involved in, IBA; IEA

Genes annotated directly: involved in, IBA (5):
- ANIA_02153 (3' exoribonuclease family protein)
- ANIA_04617 (exosome non-catalytic core subunit RRP40)
- ANIA_06244 (exosome non-catalytic core subunit RRP42)
- ANIA_07665 (putative exosome complex subunit Rrp46)
- ANIA_11224 (ribonuclease III)
